Ichthyosis Hystrix Gravior
Homo sapiens, Rat Genome Database disease ontology annotations

Identifier: DOID:9000839
Synonyms: IHL; Lambert type ichthyosis; Lambert type ichthyosis hystrix; Lambert type of ichthyosis hystrix; Porcupine man
Parent terms: is a papilloma; is a Ichthyosis Hystrix
Evidence codes: IAGP association of genotype and phenotype

Genes annotated directly (1):
- KRT10 (keratin 10): IAGP from OMIM; IAGP from ClinVar PMID:25741868
